Organism: Schizosaccharomyces pombe
Source: Gene Ontology annotations
Aspect: biological process
Evidence codes: IBA biological aspect of ancestor

Genes annotated directly: involved in, IBA (9):
pabp puf4 mtl16 puf5 mpf2 spo5 mpf1 rnp24 crp79

Further genes annotated to more specific terms (130):
mrh5, sck1, rpl501, dph2, gcn2, puf6, rpl1603, rnc1, hri1, cid16, dom34, elp5, dcp1, not3, tif51, hri2, tor2, mpa1, puf1, pan2, tif225, upf3, elp6, ppa1, ccr4,
tif512, dph6, mmd1, efm4, mrpl23, sup35, cid13, dis32, mkt1, ski2, dcp2, SPOM_SPBC9B6.11C, not2, csl4, elp1, puf3, rpl1601, vgl1, rrp4, dis3, rpl502, byr3, ofd1, sls1, ppr4,
rpl1602, pof8, psk1, hbs1, dbl3, mtf2, mpd2, tif224, ppk26, mtr3, ste13, cpc2, tac1, tif222, rrp42, oga1, cid11, not1, hpm1, not11, pdc2, yml6, elp4, dph1, set13,
ksg1, SPOM_SPACUNK4.13C, nst1, sty1, slr1, guf1, pan3, cbp8, edc1, gcn3, caf1, mrpl1, itt1, jmj1, zfs1, dys1, elp2, lsm1, rcd1, ctu2, ppr10, cti1, rrp45, efm2, cid1,
yih1, rrp41, cbp7, csx1, tif223, dph5, mmi1, sum3, vts1, sum2, elp3, atp25, nhm1, puf2, rrp6, SPOM_SPAC27E2.03C, dph4, ssp2, eap1, gcn1, upf1, mei2, upf2, rrp40, mot2,
abh1, nab2, rrp46, ulp2, rrp43

GO term: post-transcriptional regulation of gene expression
Any process that modulates the frequency, rate or extent of gene expression after the production of an RNA transcript.
Identifier: GO:0010608
Synonyms: posttranscriptional regulation of gene expression
Parent terms: is a regulation of gene expression
Child terms with annotated genes: regulation of translation (78); regulation of RNA stability (61)
